Organism: Gallus gallus
Source: Gene Ontology annotations
Aspect: cellular component
Evidence codes: IBA biological aspect of ancestor; IEA electronic annotation; ISS sequence or structural similarity

Genes annotated directly (3):
- HSF1 (heat shock transcription factor 1): part of, IEA; ISS
- CDC37L1 (cell division cycle 37 like 1): part of, IBA
- HSPB8 (heat shock protein family B (small) member 8): part of, IBA; IEA

Genes annotated directly: part of, IEA (15):
- BAG3 (BCL2 associated athanogene 3)
- SDF2 (stromal cell derived factor 2)
- PIH1D2 (PIH1 domain containing 2)
- A0A8V1AFM6
- BAG2 (BAG cochaperone 2)
- PTGES3 (prostaglandin E synthase 3)
- HSP90AB1 (heat shock protein 90 alpha family class B member 1)
- HSPA14 (heat shock protein family A (Hsp70) member 14)
- DNAJC9 (DnaJ heat shock protein family (Hsp40) member C9)
- SPAG1 (sperm associated antigen 1)
- HSPA8 (heat shock protein family A (Hsp70) member 8)
- DNAAF2 (dynein axonemal assembly factor 2)
- STUB1 (STIP1 homology and U-box containing protein 1)
- PSMG2
- STIP1 (stress induced phosphoprotein 1)

Further genes annotated to more specific terms (9):
CCT2, CCT3, CCT4, CCT5, CCT6A, CCT7, CCT8, CDC37, SUMF2

GO term: protein folding chaperone complex
A protein complex required for the non-covalent folding or unfolding, maturation, stabilization or assembly or disassembly of macromolecular structures. Usually active during or immediately after completion of translation. Many chaperone complexes contain heat shock proteins.
Identifier: GO:0101031
Parent terms: is a intracellular protein-containing complex
Child terms with annotated genes: chaperonin-containing T-complex (8); HSP90-CDC37 chaperone complex (2)
